R1B(WBbt:0008397)
Caenorhabditis elegans, WormEnrichr library Anatomic Associations WormBase 2018

Set type: genes associated with an anatomical structure

Genes (30):
- ins-2 (putative insulin-like peptide beta-type 2)
- bbs-2 (BBSome complex member bbs-2)
- mab-20 (Semaphorin-2A)
- osm-12 (BBSome complex member bbs-7)
- mab-3 (Protein male abnormal 3)
- nphp-1 (Nephrocystin-1-like protein)
- eat-20 (Abnormal pharyngeal pumping eat-20)
- arl-6 (ADP-ribosylation factor-like protein 6)
- ldb-1 (LIM domain-binding protein 1;LIM interaction domain-containing protein)
- osm-9 (Ion transport domain-containing protein)
- bbs-8 (Tetratricopeptide repeat protein 8)
- unc-130 (Forkhead box protein unc-130)
- pkd-2 (Polycystin-2)
- stam-1 (Signal transducing adapter molecule 1)
- che-13 (Intraflagellar transport protein che-13)
- flp-5 (GAKFIRF-amide)
- atp-2 (ATP synthase subunit beta, mitochondrial)
- ida-1 (Receptor-type tyrosine-protein phosphatase-like ida-1)
- che-2 (WD_REPEATS_REGION domain-containing protein)
- flp-17 (FMRF-Like Peptide)
- bbs-5 (BBSome complex member bbs-5)
- klp-6 (Kinesin-like protein)
- mec-6 (Mechanosensory abnormality protein 6)
- sop-3 (Mediator complex subunit 1;Mediator of RNA polymerase II transcription subunit 1.1)
- lov-1 (Location of vulva defective 1)
- cwp-5 (Coexpressed With Polycystins)
- arl-13 (ADP-ribosylation factor-like protein 13B)
- bbs-1 (BBSome complex member BBS1)
- nphp-4 (uncharacterized protein)
- osm-5 (Intraflagellar transport protein 88 homolog)
